# RNA polymerase III type 3 promoter sequence-specific DNA binding

Organism: Xenopus tropicalis
Source: Gene Ontology annotations
Aspect: molecular function
Evidence codes: IBA biological aspect of ancestor; ISS sequence or structural similarity

Binding to a sequence of DNA that is a part of a type 3 promoter that controls transcription by RNA polymerase III (Pol III). A type 3 Pol III promoter is composed of elements upstream of the transcription start site, including a TATA box. The human U6 snRNA gene has a type 3 promoter. Type 3 Pol III promoters have not been observed in S. cerevisiae.

Genes annotated directly (4):
- snapc3 (small nuclear RNA activating complex polypeptide 3): enables, IBA
- snapc4 (small nuclear RNA activating complex polypeptide 4): enables, IBA
- dlx4 (distal-less homeobox 4): enables, IBA
- brf2 (BRF2 general transcription factor IIIB subunit): enables, ISS

Identifier: GO:0001006
Parent terms: is a RNA polymerase III cis-regulatory region sequence-specific DNA binding
